response to human chorionic gonadotropin (GO:0044752)
Rattus norvegicus, miEAA, GO Annotations indirect mature

microRNAs (6):
- rno-miR-16-5p
- rno-miR-29a-3p
- rno-miR-18a-5p
- rno-miR-1-3p
- rno-miR-98-5p
- rno-let-7a-5p
